regulation of epithelial cell differentiation
Homo sapiens, Harmonizome dataset GO Biological Process Annotations 2025

Any process that modulates the frequency, rate or extent of epithelial cell differentiation. (Gene Ontology, GO_0030856)

Link: http://amigo.geneontology.org/amigo/term/GO:0030856
Set type: biological process
Association: gene-biological process associations from curated gene annotations
Measurement: association by literature curation

Genes (22):
- SOX9 (SRY-box transcription factor 9)
- DSPP (dentin sialophosphoprotein)
- CAV1 (caveolin 1)
- GATA3 (GATA binding protein 3)
- FOXN1 (forkhead box N1)
- OSR1 (odd-skipped related transcription factor 1)
- CD24 (CD24 molecule)
- BLTP1 (bridge-like lipid transfer protein family member 1)
- APOLD1 (apolipoprotein L domain containing 1)
- GDF2 (growth differentiation factor 2)
- PRKX (protein kinase cAMP-dependent X-linked catalytic subunit)
- IFNG (interferon gamma)
- CEACAM1 (CEA cell adhesion molecule 1)
- ACVRL1 (activin A receptor like type 1)
- ALOX15B (arachidonate 15-lipoxygenase type B)
- CEBPB (CCAAT enhancer binding protein beta)
- MAFF (MAF bZIP transcription factor F)
- MAFG (MAF bZIP transcription factor G)
- AJAP1 (adherens junctions associated protein 1)
- KLF7 (KLF transcription factor 7)
- DLL1 (delta like canonical Notch ligand 1)
- NFE2L1 (NFE2 like bZIP transcription factor 1)
